# amino-acid betaine transmembrane transporter activity (GO:0015199)

Organism: Homo sapiens
Source: miEAA, GO Annotations indirect mature

microRNAs (7):
- hsa-miR-3074-5p
- hsa-miR-6072
- hsa-miR-7702
- hsa-miR-8064
- hsa-miR-670-3p
- hsa-miR-1228-3p
- hsa-miR-6891-3p
